intracellular phosphate ion homeostasis
Candidozyma auris, Gene Ontology annotations

A homeostatic process involved in the maintenance of a steady state level of phosphate ions within a cell.

Identifier: GO:0030643
Synonyms: cellular phosphate ion homeostasis; intracellular Pi homeostasis
Parent terms: is a phosphate ion homeostasis; is a intracellular chemical homeostasis
Aspect: biological process
Evidence codes: IEA electronic annotation

Genes annotated directly (1):
- B9J08_002886: acts upstream of or within, IEA
